Organism: Caenorhabditis elegans
Source: Gene Ontology annotations
Aspect: molecular function
Evidence codes: EXP inferred from experiment; IBA biological aspect of ancestor; IEA electronic annotation

Genes annotated directly (3):
- T10B10.8 (Nucleotide-diphospho-sugar transferase): enables, IBA
- gyg-2: enables, IEA; IBA
- gyg-1 (Glycogenin-1): enables, EXP PMID:24982189; IEA; IBA

GO term: glycogenin glucosyltransferase activity
Catalysis of the reaction: UDP-glucose + glycogenin = UDP + glucosylglycogenin. This first reaction is a self glucosylation. Further UDP-glucose goups are added to the [1,4-alpha-D-glucosyl](n) group of glycogenin until a length of about 5-13 residues.
Identifier: GO:0008466
Synonyms: 1,4alpha-glucan-protein synthase (UDP-forming) activity; alpha-1,4-glucan-protein synthase (UDP-forming) activity
Parent terms: is a UDP-glucosyltransferase activity
